Organism: Homo sapiens
Source: Harmonizome dataset GWASdb SNP-Phenotype Associations
Set type: phenotype
Association: gene-phenotype associations by manual GWAS curation
Measurement: genetic association by data aggregation from genome-wide association and other genetic association studies

Genes (7):
- GCKR (glucokinase regulator)
- SLC35D4 (solute carrier family 35 member D4)
- TBL2 (transducin beta like 2)
- HAVCR1 (hepatitis A virus cellular receptor 1)
- BAZ1B (bromodomain adjacent to zinc finger domain 1B)
- FAN1 (FANCD2 and FANCI associated nuclease 1)
- PHYHIP (phytanoyl-CoA 2-hydroxylase interacting protein)

Gene set: hypertriglyceridemia
An abnormal increase in the level of triglycerides in the blood. (Human Phenotype Ontology, HP_0002155)
Link: http://jjwanglab.org/gwasdb/gwasdb2/gwasdb2/go_trait/HP:0002155
